Disease: achondrogenesis type II
Species: Rattus norvegicus
Database: Alliance of Genome Resources disease annotations
Description: An achondrogenesis that has material basis in mutations in the COL2A1 gene which results in underdeveloped lungs, hydrops fetalis, a prominent forehead and abnormal ossification of the located in vertebral column or located in pelvis.
Identifier: DOID:0080056
Synonyms: ACG2; achondrogenesis, Langer-Saldino type; achondrogenesis type 2; achondrogenesis type 2 or hypochondrogenesis; chondrogenesis imperfecta; Langer-Saldino achondrogenesis
Parent terms: is a autosomal dominant disease; is a achondrogenesis; is a achondroplasia
Evidence codes: IEA electronic annotation

Associated genes (1):
- Col2a1 (collagen type II alpha 1 chain): implicated via orthology, IEA based on COL2A1 (Hsa), Col2a1 (Mmu)
